Disease: hereditary breast ovarian cancer syndrome
Species: Homo sapiens
Database: Rat Genome Database disease ontology annotations
Description: A syndrome characterized by the higher than normal tendency associated with BRCA1 and BRCA2 to develop breast and ovarian cancers in genetically related families.
Identifier: DOID:5683
Synonyms: BRCA1- and BRCA2-associated hereditary breast and ovarian cancer; breast and/or ovarian cancer; breast and ovarian cancer syndrome; BROVCA1; BROVCA2; BROVCA3
Parent terms: is a autosomal dominant disease; is a breast cancer; is a ovarian cancer; is a Hereditary Neoplastic Syndromes
Evidence codes: EXP inferred from experiment; IAGP association of genotype and phenotype

Genes annotated directly (164):
- TERT: IAGP from ClinVar PMID:25741868
- BLM: IAGP from ClinVar PMID:16199547; IAGP from ClinVar PMID:17576681; IAGP from ClinVar PMID:25741868
- LOC111589215: IAGP from ClinVar; IAGP from ClinVar PMID:18431737; IAGP from ClinVar PMID:19894111; 3 more
- BMPR2: IAGP from ClinVar; IAGP from ClinVar PMID:18356561; IAGP from ClinVar PMID:19555857; 2 more
- NOBOX: IAGP from ClinVar; IAGP from ClinVar PMID:17701902
- SLC25A39: IAGP from ClinVar PMID:38922859
- TMEM101 (transmembrane protein 101): IAGP from ClinVar PMID:38922859
- FIGLA: IAGP from ClinVar; IAGP from ClinVar PMID:25741868
- LZTR1: IAGP from ClinVar PMID:25741868
- SPPL2C: IAGP from ClinVar PMID:38922859
- DUSP3: IAGP from ClinVar PMID:38922859
- CALCOCO2 (calcium binding and coiled-coil domain 2): IAGP from ClinVar PMID:38922859
- LINC02876: IAGP from ClinVar PMID:38922859
- CHEK2: IAGP from ClinVar; IAGP from ClinVar PMID:10617473; IAGP from ClinVar PMID:11719428; 37 more
- RAD54L: IAGP from ClinVar PMID:25741868
- PYROXD1: IAGP from ClinVar PMID:25741868
- NISCH: IAGP from ClinVar PMID:25741868
- FAM171A2: IAGP from ClinVar PMID:38922859
- AXL: IAGP from ClinVar PMID:25741868
- LRP12 (LDL receptor related protein 12): IAGP from ClinVar PMID:25741868
- PPP2R2A: IAGP from ClinVar PMID:25741868
- CFAP97D1: IAGP from ClinVar PMID:38922859
- RINT1: IAGP from ClinVar PMID:25741868
- UBTF (upstream binding transcription factor): IAGP from ClinVar PMID:38922859
- FLCN: IAGP from ClinVar PMID:25741868
- LRRC37A2: IAGP from ClinVar PMID:38922859
- HOXB13: IAGP from ClinVar PMID:15964834; IAGP from ClinVar PMID:38922859
- ANKRD31: IAGP from ClinVar PMID:25741868
- CDK20: IAGP from ClinVar PMID:25741868
- LOC107303338: IAGP from ClinVar PMID:25741868
- MEN1: IAGP from ClinVar PMID:22936661; IAGP from ClinVar PMID:25741868
- FANCD2OS: IAGP from ClinVar PMID:25741868
- LOC129390903: IAGP from ClinVar; IAGP from ClinVar PMID:20400964; IAGP from ClinVar PMID:21597919; 4 more
- RAD51C: IAGP from ClinVar; IAGP from OMIM; IAGP from ClinVar PMID:122156; 38 more
- LINC00373: IAGP from ClinVar PMID:18607349
- COX11: IAGP from ClinVar PMID:38922859
- EIF2B5: IAGP from ClinVar PMID:11704758
- NBR2: IAGP from ClinVar; IAGP from ClinVar PMID:21681106; IAGP from ClinVar PMID:28492532; 1 more
- FBXO11: IAGP from ClinVar PMID:12376507
- EP300: IAGP from ClinVar PMID:25741868
- LOC129935544: IAGP from ClinVar PMID:25741868
- WWOX: IAGP from ClinVar PMID:25741868
- STK11: IAGP from ClinVar PMID:11430832; IAGP from ClinVar PMID:15800014; IAGP from ClinVar PMID:16287113; 3 more
- FHIT: IAGP from ClinVar PMID:25741868
- FANCD2: IAGP from ClinVar PMID:17576681; IAGP from ClinVar PMID:24728327; IAGP from ClinVar PMID:25741868
- FMN1: IAGP from ClinVar PMID:21822267; IAGP from ClinVar PMID:25741868
- ERCC6: IAGP from ClinVar PMID:25741868
- RET: IAGP from ClinVar PMID:10646792
- RAD51L3-RFFL: IAGP from ClinVar; IAGP from ClinVar PMID:10749867; IAGP from ClinVar PMID:14704354; 17 more
- LOC129992784: IAGP from ClinVar PMID:28492532
- HIGD1B: IAGP from ClinVar PMID:38922859
- ATXN7L3: IAGP from ClinVar PMID:38922859
- RAD51D: IAGP from ClinVar; IAGP from ClinVar PMID:10749867; IAGP from ClinVar PMID:11125122; 25 more | susceptibility, IAGP from OMIM
- GDF9: IAGP from ClinVar; IAGP from ClinVar PMID:25741868
- MRE11: IAGP from ClinVar PMID:20805886; IAGP from ClinVar PMID:21227757; IAGP from ClinVar PMID:23080121; 4 more
- COIL: IAGP from ClinVar PMID:38922859
- PGRMC1: IAGP from ClinVar; IAGP from ClinVar PMID:25741868
- RAD50: IAGP from ClinVar; IAGP from ClinVar PMID:16199547; IAGP from ClinVar PMID:16385572; 4 more
- CCNG1: IAGP from ClinVar PMID:25741868
- ERCC8: IAGP from ClinVar PMID:25741868
- EPCAM: IAGP from ClinVar PMID:25741868
- HEXIM1: IAGP from ClinVar PMID:38922859
- FANCM: IAGP from ClinVar PMID:17576681; IAGP from ClinVar PMID:25741868
- MSH2: IAGP from ClinVar PMID:10024676; IAGP from ClinVar PMID:10777691; IAGP from ClinVar PMID:10812001; 33 more
- AOPEP: IAGP from ClinVar PMID:25741868
- BRIP1: IAGP from ClinVar; IAGP from ClinVar PMID:11301010; IAGP from ClinVar PMID:12569564; 17 more
- BARD1: IAGP from ClinVar; IAGP from ClinVar PMID:11807980; IAGP from ClinVar PMID:12832489; 16 more
- A1CF: IAGP from ClinVar PMID:25741868
- RNFT1-DT (RNFT1 divergent transcript): IAGP from ClinVar PMID:25741868
- MME: IAGP from ClinVar PMID:25741868
- CBS: IAGP from ClinVar PMID:10462600
- ETV4: IAGP from ClinVar PMID:38922859
- CHD1L: IAGP from ClinVar PMID:25741868
- VRK1: IAGP from ClinVar PMID:25741868
- NBN: IAGP from ClinVar PMID:10398434; IAGP from ClinVar PMID:11325820; IAGP from ClinVar PMID:16415040; 9 more
- CDK12: IAGP from ClinVar PMID:24728327; IAGP from ClinVar PMID:25741868
- MEOX1: IAGP from ClinVar PMID:38922859
- CDH1: IAGP from ClinVar PMID:11196175; IAGP from ClinVar PMID:11598162; IAGP from ClinVar PMID:11948460; 13 more
- ATP5MC1: IAGP from ClinVar PMID:38922859
- LOC130061310: IAGP from ClinVar PMID:17576681; IAGP from ClinVar PMID:28492532
- IGF2BP1: IAGP from ClinVar PMID:38922859
- NALF1: IAGP from ClinVar PMID:25741868
- SLX4: IAGP from ClinVar PMID:22401137
- SCPEP1: IAGP from ClinVar PMID:38922859
- POLQ: IAGP from ClinVar PMID:25741868
- RAD51: IAGP from ClinVar PMID:25741868
- MSH5-SAPCD1: IAGP from ClinVar PMID:25741868
- HOXB4: IAGP from ClinVar PMID:38922859
- HOXB3: IAGP from ClinVar PMID:38922859
- PTEN (phosphatase and tensin homolog): IAGP from ClinVar PMID:10076877; IAGP from ClinVar PMID:10555148; IAGP from ClinVar PMID:16773562; 5 more
- MYO7A: IAGP from ClinVar PMID:21436283
- TP53: IAGP from ClinVar; IAGP from ClinVar PMID:10089074; IAGP from ClinVar PMID:10229196; 27 more
- MSH6: IAGP from ClinVar PMID:10413423; IAGP from ClinVar PMID:10508506; IAGP from ClinVar PMID:10521294; 30 more
- NCAM1: IAGP from ClinVar PMID:25741868
- SPATA32: IAGP from ClinVar PMID:38922859
- NME1: IAGP from ClinVar PMID:38922859
- XRCC2: IAGP from ClinVar PMID:25741868
- TH2LCRR (T helper type 2 locus control region associated RNA): IAGP from ClinVar PMID:25741868
- TMEM92: IAGP from ClinVar PMID:38922859
- PMS2: IAGP from ClinVar PMID:11574484; IAGP from ClinVar PMID:12208142; IAGP from ClinVar PMID:14756672; 16 more
- LOC130060715: IAGP from ClinVar PMID:25741868
- JAK2: IAGP from ClinVar PMID:25741868
- RECQL: IAGP from ClinVar PMID:25741868
- TOB1: IAGP from ClinVar PMID:38922859
- SAMD14 (sterile alpha motif domain containing 14): IAGP from ClinVar PMID:38922859
- RAD51B: IAGP from ClinVar PMID:25741868
- NMT1: IAGP from ClinVar PMID:38922859
- LRRC41: IAGP from ClinVar PMID:25741868
- ATR: IAGP from ClinVar PMID:38348036
- LOC126862571: IAGP from ClinVar; IAGP from ClinVar PMID:10227398; IAGP from ClinVar PMID:10408690; 52 more
- LOC111589216: IAGP from ClinVar; IAGP from ClinVar PMID:18330910; IAGP from ClinVar PMID:28492532
- LOC130062899: IAGP from ClinVar PMID:15800014; IAGP from ClinVar PMID:25741868
- NPEPPS: IAGP from ClinVar PMID:38922859
- TYR: IAGP from ClinVar PMID:18463683
- DGKE: IAGP from ClinVar PMID:38922859
- ARL4D: IAGP from ClinVar PMID:38922859
- CACNA1G: IAGP from ClinVar PMID:38922859
- NR5A1: IAGP from ClinVar; IAGP from ClinVar PMID:17656604; IAGP from ClinVar PMID:22028768; 1 more
- RAF1: IAGP from ClinVar PMID:17603482
- LOC126862553: IAGP from ClinVar PMID:25741868
- PRDM9: IAGP from ClinVar PMID:25741868
- LOC110485084: IAGP from ClinVar; IAGP from ClinVar PMID:16551709; IAGP from ClinVar PMID:18431737; 2 more
- SPOP: IAGP from ClinVar PMID:38922859
- COL2A1: IAGP from ClinVar PMID:25741868
- ABI3: IAGP from ClinVar PMID:38922859
- KAT7: IAGP from ClinVar PMID:38922859
- DYNLL2-DT: IAGP from ClinVar PMID:38922859
- ZNF652: IAGP from ClinVar PMID:38922859
- FANCC: IAGP from ClinVar PMID:25741868
- HOXB7: IAGP from ClinVar PMID:38922859
- ANKFN1: IAGP from ClinVar PMID:38922859
- HOXB1: IAGP from ClinVar PMID:38922859
- ZAR1L: IAGP from ClinVar; IAGP from ClinVar PMID:25741868
- EPX: IAGP from ClinVar PMID:38922859
- TNNT2: IAGP from ClinVar PMID:10085122
- KASH5: IAGP from ClinVar PMID:25741868
- PRR15L: IAGP from ClinVar PMID:38922859
- TG: IAGP from ClinVar PMID:25741868
- FLNA: IAGP from ClinVar PMID:25741868
- NF1: IAGP from ClinVar PMID:10712197; IAGP from ClinVar PMID:11857752; IAGP from ClinVar PMID:23913538; 1 more
- AIM2: IAGP from ClinVar PMID:25741868
- LOC106721785: IAGP from ClinVar; IAGP from ClinVar PMID:17576681; IAGP from ClinVar PMID:25741868; 1 more
- COL1A1: IAGP from ClinVar PMID:38922859
- ATM: IAGP from ClinVar; IAGP from ClinVar PMID:100011; IAGP from ClinVar PMID:10023947; 65 more
- FOXL2: IAGP from ClinVar; IAGP from ClinVar PMID:24728327
- BRCA1: EXP from CTD PMID:21597964; IAGP from ClinVar; IAGP from OMIM; 565 more
- OR4D2: IAGP from ClinVar PMID:38922859
- MLH1: IAGP from ClinVar; IAGP from ClinVar PMID:08808596; IAGP from ClinVar PMID:10037723; 40 more
- BRCA2: EXP from CTD PMID:21597964; IAGP from ClinVar; IAGP from OMIM; 506 more
- FANCE: IAGP from ClinVar PMID:25741868
- ABRAXAS1: IAGP from ClinVar; IAGP from ClinVar PMID:25741868; IAGP from ClinVar PMID:28492532
- ACSF2: IAGP from ClinVar PMID:38922859
- PALB2: IAGP from ClinVar; IAGP from OMIM; IAGP from ClinVar PMID:100849; 38 more
- NCAM1-AS2: IAGP from ClinVar PMID:25741868
- PYY: IAGP from ClinVar PMID:38922859
- MTMR4: IAGP from ClinVar PMID:38922859
- C11orf65: IAGP from ClinVar PMID:100011; IAGP from ClinVar PMID:10023947; IAGP from ClinVar PMID:10330348; 30 more
- CYP11B1: IAGP from ClinVar PMID:20529578
- EXO1: IAGP from ClinVar PMID:25741868
- PRAC1: IAGP from ClinVar PMID:38922859
- LOC130009523: IAGP from ClinVar PMID:20104584
- LOC106799833: IAGP from ClinVar PMID:20529578
- TMEM132E: IAGP from ClinVar PMID:25741868
- TACC3: IAGP from ClinVar PMID:25741868

Genes annotated directly: IAGP from ClinVar (19):
AMH AMHR2 BMP15 FNDC8 FRY FSHR HFM1 LOC112163653 LOC112469008 LOC125177482 LOC130060934 MAGT1 MSH4 MSH5 POLR2C RXFP2 SMC1B SOHLH1 SPIDR
